Relations of Homo sapiens KRTAP4-3 in curated interaction databases, through Pathway Commons

KRTAP4-3 interacts with FHIP1A (IntAct) [PMID 34882091].